guanidinoacetate methyltransferase deficiency pathway
Rattus norvegicus, Rat Genome Database Pathway Ontology annotations

An autosomal recessive condition resulting from alterations in creatine metabolism due to mutations in the GAMT gene.

Identifier: PW:0002215
Parent terms: is a movement disorder pathway
Evidence codes: ISO sequence orthology

Genes annotated directly: ISO from SMPDB (20):
- Prodh1 (proline dehydrogenase 1)
- Aldh4a1 (aldehyde dehydrogenase 4 family, member A1)
- Nos1 (nitric oxide synthase 1)
- Dao (D-amino-acid oxidase)
- Asl (argininosuccinate lyase)
- Glud1 (glutamate dehydrogenase 1)
- Gamt (guanidinoacetate N-methyltransferase)
- Pycr2 (pyrroline-5-carboxylate reductase 2)
- Otc (ornithine transcarbamylase)
- Rars2 (arginyl-tRNA synthetase 2, mitochondrial)
- Gatm (glycine amidinotransferase)
- Eprs1 (glutamyl-prolyl-tRNA synthetase 1)
- P4ha3 (prolyl 4-hydroxylase subunit alpha 3)
- Slc25a15 (solute carrier family 25 member 15)
- Cps1 (carbamoyl-phosphate synthase 1)
- Arg1 (arginase 1)
- Oat (ornithine aminotransferase)
- Ckb (creatine kinase B)
- Ass1 (argininosuccinate synthase 1)
- Got1 (glutamic-oxaloacetic transaminase 1)
